Disease: autosomal dominant nonsyndromic deafness 89
Species: Rattus norvegicus
Database: Rat Genome Database disease ontology annotations
Description: An autosomal dominant nonsyndromic deafness that has material basis in heterozygous mutation in the ATOH1 gene on chromosome 4q22.
Identifier: DOID:0070612
Synonyms: ATOH1-RELATED CONDITION; Deafness, autosomal dominant 89; DFNA89; HEARING LOSS, AUTOSOMAL DOMINANT 89
Parent terms: is a autosomal dominant nonsyndromic deafness
Evidence codes: ISO sequence orthology

Genes annotated directly (1):
- Atoh1 (atonal bHLH transcription factor 1): ISO from ClinVar; ISO from OMIM
